GO0032094 response to food
Homo sapiens, miEAA, miRWalk GO mature

microRNAs (15):
hsa-miR-149-3p, hsa-miR-143-3p, hsa-miR-185-5p, hsa-miR-193b-3p, hsa-miR-17-5p, hsa-miR-302d-3p, hsa-miR-302a-3p, hsa-miR-320a-3p, hsa-miR-125b-5p, hsa-miR-451a, hsa-miR-302b-3p, hsa-miR-26b-5p, hsa-miR-203a-3p, hsa-miR-302c-3p, hsa-miR-30c-5p
